RADIL (Homo sapiens): relations recorded in curated interaction databases

RADIL interacts with APOC1 (IntAct/BioGRID) [PMID 32296183]; ARHGAP11B (IntAct/BioGRID) [PMID 32203420]; ASCC2 (BioGRID/HPRD) [PMID 16169070]; ATIC (IntAct/BioGRID) [PMID 17353931]; C5AR1 (BioGRID) [PMID 33961781]; CAV1 (IntAct) [PMID 17353931]; CCNH (IntAct/BioGRID) [PMID 17353931]; CD83 (IntAct/BioGRID) [PMID 28514442, 33961781]; CDK2 (IntAct/BioGRID) [PMID 17353931]; CEP76 (IntAct/BioGRID) [PMID 25416956]; CFLAR (IntAct) [PMID 17353931]; CHN2 (IntAct/BioGRID) [PMID 32203420]; DEF8 (IntAct/BioGRID) [PMID 28514442, 33961781]; DEGS1 (IntAct) [PMID 17353931]; EFNB1 (BioGRID) [PMID 33961781]; EFNB2 (IntAct/BioGRID) [PMID 26186194, 28514442]; EGLN3 (BioGRID) [PMID 26972000]; FGFR3 (BioGRID/HPRD) [PMID 16169070]; FLRT1 (IntAct/BioGRID) [PMID 28514442, 33961781]; GATA1 (IntAct/BioGRID) [PMID 25416956]; GNB1 (BioGRID) [PMID 20048162]; GPR17 (BioGRID) [PMID 33961781]; GRB2 (IntAct/BioGRID) [PMID 21706016]; HCST (BioGRID) [PMID 33961781]; HECW2 (BioGRID) [PMID 24163370].
RADIL interacts with IKBKG (IntAct/BioGRID) [PMID 30561431]; KRT31 (IntAct/BioGRID) [PMID 25416956, 32296183]; LATS2 (BioGRID) [PMID 24255178]; LITAF (HPRD) [PMID 16169070]; MAGEA11 (IntAct/BioGRID/HPRD) [PMID 16189514, 25416956]; MED19 (BioGRID/HPRD) [PMID 16169070]; MRFAP1L1 (IntAct/BioGRID) [PMID 25416956]; PNKD (IntAct/BioGRID) [PMID 26186194, 28514442]; POLR1E (IntAct) [PMID 17353931]; RAD51D (IntAct/BioGRID) [PMID 17353931]; RAP1A (BioGRID) [PMID 20048162]; RHOXF2 (IntAct/BioGRID/HPRD) [PMID 16189514]; SFI1 (IntAct/BioGRID/HPRD) [PMID 16189514]; SIGLECL1 (IntAct/BioGRID) [PMID 28514442, 33961781]; SMYD2 (IntAct) [PMID 17353931]; TEX19 (BioGRID) [PMID 33961781]; TOP3B (BioGRID) [PMID 35748872]; USP7 (BioGRID/HPRD) [PMID 16713569]; YWHAB (IntAct/BioGRID/HPRD) [PMID 15324660, 17353931, 35271311]; YWHAE (BioGRID) [PMID 35271311]; YWHAG (IntAct/BioGRID) [PMID 28514442, 33961781, 35271311]; YWHAH (IntAct/BioGRID) [PMID 36931259]; YWHAZ (BioGRID) [PMID 35271311].